Compound: Protopine
Species: Homo sapiens
Database: Probes & Drugs

Targets (6):
- CYP2C19 (cytochrome P450 family 2 subfamily C member 19): biochemical pActivity 5.0
- CYP2D6 (cytochrome P450 family 2 subfamily D member 6 (gene/pseudogene)): biochemical pActivity 7.3
- CYP3A4 (cytochrome P450 family 3 subfamily A member 4): biochemical pActivity 4.6
- FBXO3 (F-box protein 3): biochemical pActivity 5.15
- KDM4E (lysine demethylase 4E): biochemical pActivity 4.5
- TSHR (thyroid stimulating hormone receptor): biochemical pActivity 4.9
